Set: Cardiomyopathy, Hypertrophic
Species: Homo sapiens
Database: Harmonizome dataset CTD Gene-Disease Associations
Link: http://ctdbase.org/detail.go?type=disease&acc=MESH:D002312
Set type: disease
Association: gene-disease associations by manual literature curation
Measurement: association by literature curation

Genes (591):
POMC, TNNT2, NDUFS1, INS, MYC, MYH6, RASSF1, TP53, HEY2, MYBPC3, HSPD1, MYL2, MYL4, HSPB1, SCO2, GAA, SLC9A1, RAF1, TBCA, MYL7, NME1, REN, TGFB1, NPPA, NOS3,
CCL2, BAX, VEGFA, IL6, MMP9, NPPB, EDN1, ADRB2, TNF, BCL2, NOS2, CASP3, MYH7, AGT, MMP2, CXCL8, PPARGC1A, ADRB3, TIMP1, AKT1, ACTA2, PPARA, ADRB1, MAPK1, FOS,
PTGS2, FOXO1, CLU, EGR1, STAT3, MAPK3, LEP, SQLE, CYP3A4, CAT, NR3C1, EGFR, VCAM1, FN1, RELA, COL3A1, CREB1, NFKBIA, GJA1, VIM, PCK1, SLC22A1, LCN2, IGF1, IL10,
ACE, UCP2, FASN, LOX, IL1B, SOD2, CCL3, MAPK8, SLC2A1, CCN2, CASP9, CD36, GPX1, SLC22A5, G6PD, HMOX1, BCL2L1, NCF1, GSK3B, SGK1, UCP3, F3, SREBF1, SPP1, JUN,
ARRDC3, MSMO1, ADIPOQ, ABCB1, STAR, CPT1A, DBP, DDIT4, TIMP2, IL4, CYP2C8, COL1A1, PRL, NOS1, IFNG, CYP1B1, TGFBR2, FBXO32, ATP2A2, ABCB11, PENK, HK2, PTHLH, ADM, GPNMB,
CYBB, CYP2C9, IL1A, SOD1, NCF2, MPO, SLC2A4, EDNRB, CYP2B6, EIF4EBP1, DDIT3, NDRG1, CYP27B1, ODC1, ID2, NOX4, CAV1, SLC22A4, ACADM, AK4, CTSD, SQSTM1, RPS6KB1, MAPK9, GNAS,
FKBP5, AGTR2, PRKCD, CP, CYP1A2, NR1H4, SDC2, OLR1, AVP, NFKB1, GADD45G, NR4A1, CEBPA, NT5E, SLC27A2, ATF3, NREP, KDR, ABCA1, CEBPD, FAS, CD74, PRKCA, IL2, CPT2,
GPAM, TIMP3, CYP1A1, APAF1, SMAD3, HERPUD1, CYBA, UCP1, APOB, CPT1B, PLAT, CTNNB1, NFE2L2, IRS2, SERINC3, GPC1, MGST1, AGTR1, FASLG, RBPMS, PPP1R15A, TFRC, IL1RN, SLC22A3, PDK1,
BAK1, JAK1, FABP3, BDH1, FABP5, NOCT, DUSP1, CASP8, CSRP3, MMP13, XBP1, PPARG, LPL, CTSB, EHHADH, HSPA5, HMGCS1, GSTM3, POR, ELOVL6, CREM, GCG, TSC22D3, TF, RB1,
MCAM, CYCS, ELN, SCD, EIF2AK3, COL1A2, ACADVL, GEM, ALDH2, APP, SLC8A1, IDI1, SERPINE1, PRLR, SLC25A20, NOL3, HIF1A, TAGLN, ABCC4, F2, MAPK14, PNPLA2, ABCB4, RNASE4, GSTP1,
FOXO3, CCND1, IGFBP3, PDK4, NR1I2, G6PC1, MTOR, ICAM1, FHL1, EDNRA, ACE2, LDLR, VCAN, CDO1, HBEGF, CYP2E1, CKM, TBX3, BNIP3, LDHA, PER1, RGS2, LBP, PKM, MMP1,
RGS4, ERRFI1, CHAC1, UBC, RAC1, KNG1, ABCC3, APOE, ACACA, TFAM, CASP7, ELOVL3, ASNS, ACSL1, PECAM1, CFLAR, KLF5, STC2, CCN1, ANGPTL4, RRM2, DNMT1, ARRB1, KRT8, CEBPB,
ANXA1, CDKN1A, HAMP, GSR, EP300, HSDL2, ALDH1A1, TGFB2, COL4A1, LDHB, MYLK, CLDN1, NFIL3, PER2, GUSB, PRKAR2B, THBS2, TAC1, TNFSF10, MAP2K6, IKBKB, ABCC2, ENO1, CCND2, ATP1B1,
LIPA, HGF, ADRA1B, MGLL, SRGN, APLN, DDC, VLDLR, ATF4, IGFBP2, GBE1, PFKL, PCNA, PIGA, RAMP1, ENPP2, FABP4, NR1I3, MMP3, KLF4, LIF, MB, ROCK2, G0S2, CYP2D6,
ALDOA, AIFM1, CYP7A1, DNAJB9, CITED2, CASP1, FDPS, HPGD, ORM2, ARRB2, MT1G, DIO2, SLC40A1, GPX4, MAP1LC3B, PHLDA1, CDKN1C, ALPK2, ACTG2, FMO1, OXT, SLC2A3, F2R, MT1A, FLT1,
TRPV1, TMEM14A, HMGCS2, PPARGC1B, SERPINA3, SIRT1, COMT, ACADL, CCL5, POSTN, SOD3, BMP4, FDFT1, BMAL1, SCD5, RND1, PRDX2, ID4, CALCA, TFB1M, HOMER1, SPARC, MIF, ALB, ECE1,
AMPD3, ERP29, CRP, PPARD, CXCL1, MAP2K1, NGF, BCAT1, MKI67, RPS6, HSPA8, ENO3, NQO1, PDGFB, IL5, SULT1A1, GDF15, BIRC5, PRKCE, CASP6, TLR4, HSD11B2, AKAP12, PTX3, RHOA,
THBS1, EPHX2, CD163, XDH, MGST3, ARNT, SLC29A1, ELOVL1, DUSP6, AGER, AOX1, TGM2, GATA4, ADA, CFD, GBP2, NFATC4, PRDX1, KCNH2, ID1, GH1, SESN1, IER3, TRIM63, IRS1,
OMD, TXNIP, MYL9, ELK1, CCND3, CALCRL, LIPC, SLC25A30, ABCG2, PFKFB3, CDK4, CAV3, SMOC2, GPX3, HSPA1B, MYL1, COX6A1, HSP90B1, MAOA, GSTM1, CAPN2, UGDH, AKT2, CXCL10, CYP8B1,
ABCC5, ACAA2, HAL, IGFBP4, FKBP1B, SELE, SLC41A2, CRYAB, KCNA5, ACADSB, PARP1, GCLC, ACO1, ECM1, IL12A, EGF, TRIB3, SERPINH1, PKLR, SLC30A1, PSIP1, GULP1, CAMK2A, SP1, MMP12,
PSAT1, MT-CO1, PRKAA1, STX3, FXYD5, KLF15, NR3C2, HSD17B4, HMGCR, DCN, DPP4, HSPA4, C3, MYO5A, SCARB1, CD14, CDK2, ACO2, IGF1R, FCGR2A, GSDME, IL12B, DHCR24, SERPINB2, DSC2,
EPS8, FADS3, H6PD, ANXA3, CCNG2, TNC, GCK, ACLY, HTRA2, PDHB, MKNK2, SPSB1, VEGFD, GCNT2, S100A6, CYP24A1, PLA1A, ETFB, BDNF, PDE4B, HNF4A, RAB1B, SMAP1, SORBS1, HES1,
GSN, SUCLG1, HMGB2, FBN2, CAV2, GFAP, PLAU, PLIN2, SELENOP, GLDC, MAP3K6, GRB14, H19, GSTA4, PLN, RAMP2, MSN, PALLD, GPAT3, LSS, NAMPT, PRDX6, ALOX5, CDH13, BGN,
LOXL1, MT2A, PDK2, BIRC3, ACOX2, SLC4A4, MYLIP, TDO2, SLC22A2, MBP, RYR2, INHBA, CYB5A, KIF15, ASPH, CIDEC
